Organism: Homo sapiens
Source: DisGeNET, all sources
Class: Anatomical Abnormality

Score 0.3 or more (2):
SUZ12 PPP1R21

Score 0.1 to 0.3 (14):
- IL10 (interleukin 10)
- CIITA (class II major histocompatibility complex transactivator)
- MPZ (myelin protein zero)
- NFKBIL1 (NFKB inhibitor like 1)
- NODAL (nodal growth differentiation factor)
- PLG (plasminogen)
- SLC22A4 (solute carrier family 22 member 4)
- TSC1 (TSC complex subunit 1)
- SLC35A2 (solute carrier family 35 member A2)
- FGF23 (fibroblast growth factor 23)
- KYNU (kynureninase)
- PADI4 (peptidyl arginine deiminase 4)
- PTPN22 (protein tyrosine phosphatase non-receptor type 22)
- CD244 (CD244 molecule)

Disease: Abnormality of the respiratory system
UMLS: C4018871
